regulation of response to osmotic stress (GO:0047484)
Drosophila melanogaster, FlyEnrichr library GO Biological Process GeneRIF Predicted zscore

Set type: genes predicted for the term from their co-expression with genes already linked to it

Genes (93):
ATP7, CSN1a, Duba, orb2, yuri, salr, Hsp60C, YME1L, Klp59D, Lkb1, jar, lobo, Pi4KIIalpha, Miro, eIF4E3, betaTub85D, Kank, RhoGEF3, Prosalpha6T, Pcyt2, hmw, Lasp, mib2, Alas, mlt,
Desat1, Zasp52, CG33791, mfrn, garz, Idh, CG10298, Mst77F, toc, Erk7, Fancm, exu, Prosalpha4T1, Clk, HDAC6, Rhau, GstS1, mAcon1, ACC, Usp47, Klp59C, Acam, modSP, shf, Ucp4C,
Nep4, Acp26Aa, mxt, sls, twin, chb, CLIP-190, atl, wash, tio, vis, Cul3, D2hgdh, bb8, Mpc1, Srpk79D, kermit, Trap1, Cdlc2, MCPH1, Men, mil, Npl4, CG14740, capu,
Drp1, sws, Root, Cdc7, Est-6, ProtB, Pen, PKD, Ubi-p63E, fab1, cmb, CYLD, Strip, kat-60L1, LpR1, Pkd2, knon, Ube3a
